# sick sinus syndrome

Organism: Xenopus tropicalis
Source: Alliance of Genome Resources disease annotations
Evidence codes: IEA electronic annotation

A condition caused by dysfunctions related to the SINOATRIAL NODE including impulse generation (CARDIAC SINUS ARREST) and impulse conduction (SINOATRIAL EXIT BLOCK). It is characterized by persistent BRADYCARDIA, chronic ATRIAL FIBRILLATION, and failure to resume sinus rhythm following CARDIOVERSION. This syndrome can be congenital or acquired, particularly after surgical correction for heart defects.

Associated genes (5):
- ank2 (ankyrin 2, neuronal): implicated via orthology, IEA based on ANK2 (Hsa)
- agt (angiotensinogen): implicated via orthology, IEA based on AGT (Hsa)
- scn5a (sodium channel, voltage gated, type V alpha subunit): implicated via orthology, IEA based on SCN5A (Hsa), Scn5a (Mmu)
- hcn1 (hyperpolarization activated cyclic nucleotide gated potassium channel 1): implicated via orthology, IEA based on Hcn1 (Mmu)
- LOC100485637 (myosin-7): implicated via orthology, IEA based on MYH6 (Hsa)

Identifier: DOID:13884
Synonyms: Sick Sinus Node Syndrome; Sinus Node Disease; Sinus Node Diseases; sinus node dysfunction; sinus node infection
Parent terms: is a sinoatrial node disease; is a syndrome; is a Sinus Arrhythmia; is a Heart Block
